AGO1 (argonaute RISC component 1)
Homo sapiens, ChIP-Atlas target genes

Method: ChIP-seq peaks within 1 kb of the transcription start site, averaged over public experiments; at most 1,000 genes are listed

Genes ranked by mean peak score (1000):
ZC3H10, FLOT1, MSH4, MTRNR2L8, GPR137, BAD, ADARB1, THOC6, HCFC1R1, MTRNR2L2, MAZ, RAD23A, NUDT3, SLC39A10, DVL2, B3GALT4, DAGLA, ALDH18A1, SEPTIN7, SNAPC5, STRBP, EPC2, PHF1, POLG2, ATAT1,
ZNF34, CHMP2A, SYCE2, PEX39, TBCD, DICER1, PABPN1, CCDC24, PIP5KL1, KRABD2, CCDC85B, WDTC1, UCKL1, DDAH2, HNRNPA2B1, CBX3, ARFGAP2, SCRIB, EIF4G2, NPB, SLC25A25, NAIF1, C6orf47, PRKRIP1, VEZF1,
POLD1, SLC50A1, H2AX, GCN1, DDX17, SUMF2, DNAJB14, ZNHIT2, DHPS, MSMO1, SLC35A2, CUL7, CCDC97, CISD3, HSD17B8, EPN1, C18orf32, SNAP47, DNAJC9, RNF225, NUDT17, ZNF653, ACADVL, RIT1, TLCD1,
RHOF, CDH24, SH3BGRL3, KRABD5, HMGN2, PA2G4, EDC4, SCAMP3, IDI1, AGO3, DECR2, TEDC2, AKAP8, SF3B6, POMZP3, FAM228B, ZBTB12, NAA80, HYAL3, H2AC19, H2AC18, BMI1, RGL2, H3C15, H3C14,
IDUA, GRAMD2A, WNK4, PRR7, LLGL2, GTPBP6, PSMG1, ZNF513, TUSC2, IKBKG, SECISBP2, MRPL53, AMDHD2, MRM1, SYNRG, G6PD, SLC33A2, MAFF, FAM174C, C2, GPAA1, SIX5, CD68, EIF4EBP3, VTI1B,
WHR1, PYGO2, LOC101928120, DXO, SLC38A2, ORAI3, RUSC1, MAD1L1, NXF1, TNFSF14, ZNF446, PRRT2, INPP5K, ABTB1, HNRNPL, ABCB6, CCNL2, CENPA, IMPDH2, WBP1L, SACK1E, TTYH2, GSK3B, RALGDS, TM7SF2,
DYRK1B, GFER, LAGE3, VPS28, CEMP1, HDAC10, GPN2, TMEM230, SLC25A10, XPO7, NAXE, MRNIP, DNAJB1, HNRNPAB, INTS15, JMJD7-PLA2G4B, JMJD7, TAOK2, TWNK, MRPL43, ATP6V0B, SELENOH, SIVA1, GABARAP, SIRT7,
GATD3B, GATD3, MST1, FLOT2, PTP4A1, ABCF3, GGA2, TMEM223, CCDC107, PPP1R35, POFUT4, SPSB2, NOL7, CD2BP2, AJM1, LENG9, MAML1, STRADA, HMCES, MRPL12, FAM131A, ARL6IP4, DAPK3, NOP53, HSPA1L,
HSPA1A, SPATC1L, COA3, CNTD1, PRKAG1, TSPOAP1, PMS1, ORMDL1, EXOSC6, MOV10, ZNF580, SAMD1, SEC14L2, ZNF581, HSPA1B, TLCD2, DEDD2, NEU1, PNKP, RRP36, GDI1, TAF10, ACOX3, ZNF584, ATXN1,
VWA7, GPS2, ATXN2L, NUDT8, ABCA7, TEDC1, GREB1, SPAG4, CYBA, FKBP4, H4C11, PSMB10, ACTB, TRIM37, TNFRSF6B, CPSF1, MROH6, SLC25A42, NBPF1, CYP27B1, DPM2, NAA38, CYB5D1, CLN8, TULP3,
JMJD8, DMRT2, MRI1, ELK1, GCAT, KPNB1, PRR3, CAMK2N2, LRRC73, ZDHHC12, GMPPB, DONSON, SNX14, PPP1R37, ZNF771, RAB1B, TCIRG1, ICAM5, USP21, CRTC2, CASP7, KAT5, DDX42, CHEK1, CCDC47,
THAP3, PCBP4, H2BC18, CAPNS1, AGBL2, MTG1, PIP4K2B, RSF1, AAMDC, TGFBR3L, NFKBIA, PGAM2, COX20, SETD1A, BAG6, ATP5F1E, PDE4A, H3C13, DPP3, PDCL2, ZNF787, MRPL40, HIRA, CITED2, EHBP1L1,
CUL9, DALRD3, S100A13, CHTOP, TNS2, MTFR1L, TMED1, B3GAT3, ICAM4, CCDC88C, SREBF2, MOB4, VARS1, RCE1, C12orf57, FADS2, UBC, HBQ1, TMC4, NAT10, H4C9, CELSR3, EDEM1, POM121C, TMEM80,
DEAF1, WDR90, MAP3K1, UBA52, NOP2, PPIA, SURF6, CD320, H4C12, SIK1B, SIK1, SLC25A22, MTA2, CDK11A, NDUFB2, WASF2, MFN2, MIF, VPS9D1, OAZ1, B3GNT9, ZACN, UFSP1, USP49, TFPT,
PRPF31, EIF4A1, TMEM120A, PCGF1, RPGRIP1L, FTO, CDK4, ANAPC4, MRPL28, SRA1, C20orf144, PDCD6, ELL2, KCNK7, TAPBP, NDUFB10, TRIM50, FKBP6, SPIRE2, IRF2BP1, UPF3A, WDR73, PFN2, GALE, MBD3,
GANAB, ZBTB45, HNRNPF, PLP2, ZFAND2B, DLK2, PTGES2, TCEA2, RBM14-RBM4, RBM14, GLE1, PSMC3IP, ZNF775, DYNLT2B, MAN2C1, POLB, THUMPD1, KRTCAP3, NDUFS3, KBTBD4, DMPK, LRP2BP, ANKRD37, SELENOO, NUDT16L1,
SMTN, ZNF865, TRAPPC14, EHMT1, WDR97, NAT14, MIF4GD, FBXW9, BUD13, LZTR1, MDP1, LAMC1, ZNF784, ST3GAL3, NUFIP2, PNMA1, FBXO22, H2BC21, H2AC21, H2AC20, UNC119, GRWD1, MED15, C5orf15, ZBTB9,
FIS1, ERRFI1, TRIM74, TRIM73, SPSB3, RIPK1, ADAT1, C6orf136, CAP2, ROGDI, SETD6, RUMY3, SETD5, CDKN1A, ADK, RBM4, IQCN, SRRT, TIMM13, MROH1, TSSC4, NOLC1, RSRP1, POP5, SFXN5,
MIOX, MCCD1, DIAPH1, AMH, DHRS11, CEP43, LRRC24, TRIM3, PITPNM2, CYC1, TUBE1, FAM229B, IPO4, MLX, USF2, CYB561D1, MCOLN1, SERINC4, REX1BD, HYPK, TRMT112, PRDX5, BRICD5, PDF, RPS15A,
MAPK8IP3, PNPLA6, TMEM179B, BCL2L12, MED26, TXN2, MLXIP, CAPRIN2, C5orf24, ZBTB2, BSCL2, CNPY2, MAT2A, BCAN, VARS2, GET4, CLIC3, COMT, NEIL1, RABEP2, FBRS, MRPS26, RAB40C, SRSF11, BACC1,
C19orf53, ANKRD13D, FOXJ1, LATS1, PLPPR2, C1orf56, JUND, BBLN, C16orf95, ZNF77, IRF2BP2, SNX17, EIF2B4, CCDC106, BAG2, SF3A3, MVB12A, NCBP2AS2, NCBP2, CACYBP, SRGAP2B, RUMY4, TUBGCP6, RPP21, SPHK1,
TMEM191B, HSPH1, PDCD2L, ARHGAP4, RABIF, TM9SF1, STAG1, MKNK1, MCF2L, CAD, RAB5B, LOC114841035, FKBP2, RHBDL1, IRF3, HSD3B7, MEMO1, HNF4A, GTF2IRD2, SPAG7, TNFRSF13C, ATP1A1, SDHD, APOE, GTF2IRD2B,
P2RX2, KPTN, CYREN, PPP4C, DDX56, ZPR1, MSTO1, UPF1, DND1, PROSER3, TBK1, WDR24, ZBTB11, SLC35B2, CC2D1B, GTF2A2, PNN, ING5, FBXL17, ZNF8, SRCAP, SMIM29, LOC730183, COL11A2, TSPAN31,
SRGAP2, RUMY1, ADAMTSL5, MZF1, TMEM91, TOP3B, MRPL10, LRRC46, CYP2D6, SCN1B, SIPA1, RUFY2, EEF1G, RILP, DRC5, HSPB1, NHP2, TAF9B, DPH7, OVCA2, ZNF768, INAFM1, PRDX1, CPPED1, PHKG2,
NTMT1, LHB, SNX21, GTSE1, PLEKHN1, EXOC6, LYPLA2, SEC31A, WBP1, ANKRD12, SPTBN4, NUP214, BLVRB, CTBS, NEURL2, CTSA, PAQR4, SOD2, SDF2L1, MEF2B, RNF223, SSH3, SUV39H1, RABGEF1, PLK1,
DHRS4L2, NANS, ECI1, TRIM47, POLR2J3, ASXL1, WDR83, XRCC5, PHF12, NUF2, MAN1B1, SCFD1, USP39, C2orf68, DNASE2, TPD52L1, THTPA, MYCBP, SERTAD3, PTPRK, TOR3A, YJU2B, SLC25A6, HSPB6, SYT5,
DMAP1, TINF2, FDX2, PPIL2, ATP6V1F, RGPD2, RGPD1, CYP1B1, SCO2, BCAP29, ESPNL, RTEL1, DHRS4L1, WFIKKN1, IFFO1, MTF1, MED23, MDK, CCNDBP1, LRRC45, CENPX, MAN2B1, LRCH4, FBXO24, DCAKD,
THOC5, MMP14, CFAP206, PCBP2, CSNK1G1, SLC12A6, RNF181, ARL8A, C7orf25, UBE2G2, STAT5B, NSD2, MICOS10-NBL1, MICOS10, HSP90AA1, MXD1, FREY1, IQCC, CDK11B, GTF2H2C_2, ZC3H12A, GCHFR, NUMBL, GTF2H2C, EMC9,
WDR83OS, TSFM, FUS, TRAF4, MYL6, ROMO1, NFS1, SLC3A2, CCDC138, PLEKHO2, STX16, WDR45, WDR27, TMEM14A, C6orf120, STX5, LDLR, ZNF343, TYSND1, SPOUT1, GNG13, ROCK2, TTPAL, OGFOD2, NME3,
ARL6IP1, G3BP2, MMP24OS, MMP24-AS1-EDEM2, NFE2L2, THBS3, SCARB1, MTX1, TTC33, DNAJC4, C22orf39, MIDN, FADS1, IQSEC3, SERPINI1, PDCD10, CS, SP3, HBP1, AARS2, ZNF846, CHPT1, FSTL3, GNL1, RPL36,
DIDO1, SLC25A36, RC3H1, CSRNP1, RCC1, C9orf50, CSNK1D, RPS6KL1, COX18, DDX3X, CCDC85A, BCAR1, MRPL34, FOXH1, MIEN1, CHMP4A, TMEM191C, RNASET2, SLX1B, SLX1A, BOLA2B, BOLA2, STK40, TSTD1, TRIM65,
MBD2, FES, B9D2, VMAC, NDUFA11, COG1, SRSF4, FICD, VCP, BRD4, TRIB3, PTCH2, DHRS3, COPS7B, PHF19, JPT2, ZNF888, NPAS4, SLC27A5, PIM2, SRSF2, MFSD11, LEPROT, LEPR, PACS1,
MRPL33, EVA1B, BRI3BP, PEX3, IFITM5, ADAT2, NR2C2AP, AP2M1, PTCD1, POLR2H, INPP5E, HEATR5A, CPSF4, NOP9, DHRS1, ARPC3, TRIAP1, FAT1, ROM1, P4HA1, EML3, CDK5R1, C16orf46, TXLNA, BBS1,
EXOG, NRAS, HMBS, CHAC2, INTS10, ARHGAP45, ARL2BP, G2E3, IFRD2, MAPK8IP1, ZC3H3, RPL10A, KIF22, CFAP53, TTC39A, SNRPB, RCCD1, FBP1, DTD2, XKR7, CCAR2, PDCD6IP, TMEM94, SPAG5, PCYT1A,
MAP1LC3B, FBXO31, BZW1, TRPT1, SMIM13, PNRC1, CLTC, SUPT16H, MATR3, TPM1, JPT1, MPV17, ARSD, FAM53C, CDC25C, AHCTF1, HNRNPH1, NPM3, LUC7L2, TMEM150A, GTF2H2, SRGAP2C, RUMY2, C1QBP, PRAME,
MADD, CDC42EP2, TSSK3, GZMM, FAM229A, MYH10, NOB1, ZKSCAN2, LOC100289561, ETV4, MTFR2, RPL22, EIF5A, NEU4, BIRC6, UBE2D3, SSC5D, PANK2, PACSIN2, SEMA4B, TMEM60, PHTF2, CLDN7, B4GALT2, CHCHD1,
TMEM190, HAS3, PMF1-BGLAP, PMF1, DPY19L4, FAM219B, PAF1, KIF15, KIAA1143, CDK5RAP1, MARCHF7, DNAJC5, CT83, NFATC3, JOSD2, TEKTIP1, PIN1, MEA1, KLHDC3, KAT8, RNASEH2C, IQCH, ENTREP3, ADD1, AAGAB,
PPM1D, POM121, ROPN1L, CABLES2, PPFIA4, FBXO6, EIF2D, E2F3, SLX4IP, CYP21A2, PPP1R13L, POLR1G, CELF1, CNOT1, BAG3, FAM156B, FAM156A, CPT1C, RSPH10B2, RSPH10B, ZNF76, SGSM3, MRPS15, HDHD2, BOLA2-SMG1P6,
TOMM6, HNRNPA3, IL10RB, H3-7, SAMD10, CZIB, AMIGO3, NSFL1C, RIPOR1, RAB26, NFU1, HIRIP3, SRRM2, ACTN4, NCOA7, TMEM229B, PLEKHH1, WDR62, THAP8, KLHDC2, ELMO3, DIPK1C, ADSS1, MTF2, RNF224,
MIA2, LZTS3, LCAT, ANKRD39, QRICH1, OSBPL3, ADIPOR1, ACVR2B, SYS1, RASA2, KCNH2, RAB5IF, OCEL1, FANCG, ELAVL3, TOM1, SQSTM1, PTPRN2, C19orf33, TRA2B, TMEM198, CYRIB, CHPF, NDUFS7, COX8A
